LHFPL6 (Homo sapiens): relations recorded in MSigDB transcription factor motif sets

LHFPL6 has its expression controlled by GFI1; IL10; MEIS1; TGIF1.